meiotic DNA double-strand break formation
Macaca mulatta, Gene Ontology annotations

The cell cycle process in which double-strand breaks are generated at defined hotspots throughout the genome during meiosis I. This results in the initiation of meiotic recombination.

Identifier: GO:0042138
Parent terms: is a DNA metabolic process; is a meiosis I cell cycle process
Aspect: biological process
Evidence codes: IBA biological aspect of ancestor; IEA electronic annotation

Genes annotated directly (7):
- HORMAD1 (HORMA domain containing 1): involved in, IEA
- IHO1 (interactor of HORMAD1 1): involved in, IBA; IEA
- MEI4 (meiotic double-stranded break formation protein 4): involved in, IBA; IEA
- MRE11 (MRE11 homolog, double strand break repair nuclease): involved in, IBA
- REC114 (REC114 meiotic recombination protein): involved in, IEA
- SPO11 (SPO11 initiator of meiotic double strand breaks): involved in, IBA; IEA
- TOP6BL (TOP6B like initiator of meiotic double strand breaks): involved in, IEA
